Organism: Homo sapiens
Source: miEAA, miRTarBase mature

microRNAs (1):
- hsa-miR-106b-5p

microRNA set: HSP90B3P
